# turner syndrome

Organism: Homo sapiens
Source: Harmonizome dataset DISEASES Text-mining Gene-Disease Association Evidence Scores
Set type: disease
Association: gene-disease associations from automated text-mining of biomedical literature
Measurement: association by text-mining

No OMIM mapping, confirmed by DO. [LS]. (Human Disease Ontology, DOID_3491)

Genes (167):
SHOX, SRY, RPS4X, ZFY, IGF1, RPS4Y1, TSPY3, TSPY10, TSPY1, ZXDB, IGFBP3, GHR, EFHC2, RBMY1F, RBMY1J, PAPPA, PTER, ZXDA, SHOX2, AMELY, GNRH1, AMELX, BMP15, ZFX, AFP,
INS, GH1, AGO2, GHRH, SHBG, AR, STS, FSHR, MAGEH1, MNX1, UTY, SUDS3, BEGAIN, SERPINB10, FTHL17, CYP21A2, TRH, BGLAP, ASMTL, KRTAP9-3, GDF9, DCLK2, SERINC1, FOXL2, PAEP,
ARSL, SOS2, AMH, YARS1, FMR1, SERINC2, AMHR2, TG, PHKA1, DHH, DAZ1, PDE8A, CUX2, IGFBP1, ZNF81, CTRB1, DAZ2, NR0B1, UBE2B, PRL, STAM, CD79A, GABRA3, FOXD3, HIPK3,
PPP2R3B, SPATA7, HSD17B1P1, CDY1, STRA8, CYP19A1, F8, PRRX1, OMA1, IL3RA, EPB41L3, GGT1, NIPBL, JCHAIN, ADAM12, PURA, IGFALS, DIAPH2, TPO, CD5L, ALPG, ALPP, ALPL, POMC, CSF2RA,
CLTRN, SERPINA6, PTH, GZMK, TOX, PZP, VPS13D, CDY1B, NLGN4X, CENPC, DMD, SULT2A1, LEP, PDP1, CXXC5, ZFPM2, SRD5A2, BIN3, F9, LHX4, GABRA1, NFATC3, GDF6, SMC1A, CENPE,
ACD, IGHA1, LGALS13, INHA, GCG, SLC17A5, SLC6A8, TPH2, USP9X, KLHL17, HSD17B6, ESR2, IGBP1, CTNNA1, BGN, CUX1, SOS1, ALLC, GLRX, MARCHF7, MLH3, AIRE, RBP4, NR1I2, MARS1,
SGO1, ATL1, GRB10, HLA-A, SET, SLC5A8, BAGE2, VDR, MAP3K1, PGK1, GABRG2, LHB, SOX3, APPL1, GGT2P, HSD3B1, SOX9
